Disorganized Placental Labyrinth MP:0011527
Mus musculus, Enrichr library MGI Mammalian Phenotype Level 4 2024

Set type: genes associated with a phenotype
Resource: http://www.informatics.jax.org/

Genes (10):
Mecr, Fgfrl1, Hgf, Hsd17b2, Nsdhl, Adgrg6, Gab1, Cul4b, Cited1, Tlk2
